# GO0051149 positive regulation of muscle cell differentiation

Organism: Mus musculus
Source: miEAA, miRWalk GO mature

microRNAs (4):
mmu-miR-340-5p, mmu-miR-324-3p, mmu-miR-19b-3p, mmu-miR-149-5p
